Organism: Homo sapiens
Source: Harmonizome dataset GO Biological Process Annotations 2025
Set type: biological process
Association: gene-biological process associations from curated gene annotations
Measurement: association by literature curation

Genes (40):
AP3B1, AP3B2, AP3D1, AP3M1, AP3M2, AP3S1, AP3S2, ARL8A, ARL8B, BLOC1S1, BLOC1S2, BLOC1S3, BLOC1S4, BLOC1S5, BLOC1S6, DCTN1, DST, DTNBP1, DYNC1H1, FBXW11, HAP1, HDAC6, HIF1A, HSBP1, KIF1A,
KIF3A, KIF3B, KIF4A, MAPT, MED12, MGARP, NEFL, PAFAH1B1, RAB21, SNAPIN, SOD1, SPAST, SYBU, TMEM108, TMEM230

Gene set: axonal transport
Link: http://amigo.geneontology.org/amigo/term/GO:0098930
